# anterior commissure

Organism: Danio rerio
Source: ZFIN single-gene phenotypes, by affected structure or process
Aspect: zebrafish anatomy

Telencephalic white matter (commissure) which connects the two cerebral hemispheres across the midline.

Genes whose perturbation gives this phenotype (40):
- abhd11 (abhydrolase domain containing 11): (defasciculated) abhd11<hi3305Tg/hi3305Tg> (AB/TU) ZDB-PUB-100910-14; (astrocyte mislocalised) abhd11<hi3305Tg/hi3305Tg> (AB/TU) ZDB-PUB-100910-14; (morphology) abhd11<hi3305Tg/hi3305Tg> (AB/TU) ZDB-PUB-100910-14
- agrp (agouti related neuropeptide): (absent) agrp<vu623/vu623> ZDB-PUB-190611-2
- apc (APC regulator of WNT signaling pathway): (morphology) apc<zf134/zf134> ZDB-PUB-090319-17
- aus: (immature) aus<t294> ZDB-PUB-990507-9
- axin1 (axin 1): (aplastic) axin1<tm13/tm13> ZDB-PUB-970210-16
- cdh2 (cadherin 2, type 1, N-cadherin (neuronal)): (defasciculated) cdh2<hi3644Tg/hi3644Tg> (AB/TU) ZDB-PUB-100910-14; (commissural neuron axon guidance disrupted) cdh2<hi3644Tg/hi3644Tg> (AB/TU) ZDB-PUB-100910-14
- cenpw (centromere protein W): (axon organization quality) knu3Tg + MO2-cenpw ZDB-PUB-110816-18
- cep41 (centrosomal protein 41): (has fewer parts of type anterior commissure axon) AB + MO1-cep41 ZDB-PUB-190122-11
- cnr1 (cannabinoid receptor 1): (neuron projection disorganized) zf103Tg + MO2-cnr1 ZDB-PUB-191231-1
- csnk1a1 (casein kinase 1, alpha 1): (astrocyte mislocalised) csnk1a1<hi2069Tg/hi2069Tg> (AB/TU) ZDB-PUB-100910-14; (morphology) csnk1a1<hi2069Tg/hi2069Tg> (AB/TU) ZDB-PUB-100910-14
- cybb (cytochrome b-245 beta chain): (defasciculated) cybb<pu22/pu22> (AB) ZDB-PUB-180530-1
- dpysl2b (dihydropyrimidinase like 2b): (anterior commissure morphogenesis decreased process quality) RW + MO3-dpysl2b ZDB-PUB-240604-8; (axon spatial pattern) RW + MO3-dpysl2b ZDB-PUB-240604-8; (axon spatial pattern) RW + MO3-dpysl2b ZDB-PUB-220806-6; 3 more
- dpysl3 (dihydropyrimidinase like 3): (axon spatial pattern) RW + MO2-dpysl3 ZDB-PUB-220806-6; (axon decreased distribution) RW + MO1-dpysl3 ZDB-PUB-220806-6; (axon decreased distribution) RW + MO2-dpysl3 ZDB-PUB-220806-6; 3 more
- emx3 (empty spiracles homeobox 3): (aplastic) WT + MO2-emx3 + MO3-emx3 + MO4-tp53 ZDB-PUB-090807-11
- esco2 (establishment of sister chromatid cohesion N-acetyltransferase 2): (astrocyte mislocalised) esco2<hi2865Tg/hi2865Tg> (AB/TU) ZDB-PUB-100910-14; (morphology) esco2<hi2865Tg/hi2865Tg> (AB/TU) ZDB-PUB-100910-14; (defasciculated) esco2<hi2865Tg/hi2865Tg> (AB/TU) ZDB-PUB-100910-14
- gli2a (GLI family zinc finger 2a): (decreased size) gli2a<ty119/ty119> ZDB-PUB-990302-44
- gnl3 (G protein nucleolar 3): (astrocyte mislocalised) gnl3<hi299Tg/hi299Tg> (AB/TU) ZDB-PUB-100910-14; (morphology) gnl3<hi299Tg/hi299Tg> (AB/TU) ZDB-PUB-100910-14
- hnf1ba (HNF1 homeobox Ba): (commissural neuron axon guidance disrupted) hnf1ba<hi1843Tg/hi1843Tg> (AB/TU) ZDB-PUB-100910-14; (defasciculated) hnf1ba<hi1843Tg/hi1843Tg> (AB/TU) ZDB-PUB-100910-14
- kas: (defasciculated) kas<ty122/ty122> ZDB-PUB-970210-16; (disorganized) kas<ty122/ty122> ZDB-PUB-970210-16
- klc1a (kinesin light chain 1a): (anterior commissure morphogenesis decreased process quality) RW + MO1-klc1a ZDB-PUB-240604-8; (axon spatial pattern) RW + MO1-klc1a ZDB-PUB-240604-8
- lamb1a (laminin subunit beta 1a): (has fewer parts of type astrocyte) lamb1a<hi1297Tg/hi1297Tg> (AB/TU) ZDB-PUB-100910-14; (astrocyte mislocalised) lamb1a<hi1297Tg/hi1297Tg> (AB/TU) ZDB-PUB-100910-14
- mak16 (MAK16 homolog (S. cerevisiae)): (commissural neuron axon guidance disrupted) mak16<hi1055aTg/hi1055aTg> (AB/TU) ZDB-PUB-100910-14; (astrocyte mislocalised) mak16<hi1055aTg/hi1055aTg> (AB/TU) ZDB-PUB-100910-14; (morphology) mak16<hi1055aTg/hi1055aTg> (AB/TU) ZDB-PUB-100910-14; 1 more
- mib1 (MIB E3 ubiquitin protein ligase 1): (commissural neuron axon guidance disrupted) mib1<hi904Tg/hi904Tg> (AB/TU) ZDB-PUB-100910-14; (astrocyte mislocalised) mib1<hi904Tg/hi904Tg> (AB/TU) ZDB-PUB-100910-14; (has fewer parts of type astrocyte) mib1<hi904Tg/hi904Tg> (AB/TU) ZDB-PUB-100910-14; 1 more
- nrp1a (neuropilin 1a): (axon decreased distribution) RW + MO2-nrp1a ZDB-PUB-220806-6; (axon spatial pattern) RW + MO2-nrp1a ZDB-PUB-220806-6
- ntn1a (netrin 1a): (axon extension process quality) b1204Tg + MO4-ntn1a ZDB-PUB-120909-8
- ntn1b (netrin 1b): (axon extension process quality) b1204Tg + MO1-ntn1b ZDB-PUB-120909-8
- pals1a (protein associated with LIN7 1, MAGUK p55 family member a): (astrocyte mislocalised) pals1a<hi2226Tg/hi2226Tg> (AB/TU) ZDB-PUB-100910-14; (morphology) pals1a<hi2226Tg/hi2226Tg> (AB/TU) ZDB-PUB-100910-14; (defasciculated) pals1a<hi2226Tg/hi2226Tg> (AB/TU) ZDB-PUB-100910-14
- pes1 (pescadillo ribosomal biogenesis factor 1): (astrocyte mislocalised) pes<hi2Tg/hi2Tg> (AB/TU) ZDB-PUB-100910-14; (morphology) pes<hi2Tg/hi2Tg> (AB/TU) ZDB-PUB-100910-14
- polr1f (RNA polymerase I subunit F): (commissural neuron axon guidance disrupted) polr1f<hi2573aTg/hi2573aTg> (AB/TU) ZDB-PUB-100910-14; (astrocyte mislocalised) polr1f<hi2573aTg/hi2573aTg> (AB/TU) ZDB-PUB-100910-14; (has fewer parts of type astrocyte) polr1f<hi2573aTg/hi2573aTg> (AB/TU) ZDB-PUB-100910-14; 1 more
- pou5f3 (POU domain, class 5, transcription factor 3): (defasciculated) pou5f3<hi349Tg/hi349Tg> (AB/TU) ZDB-PUB-100910-14; (morphology) pou5f3<hi349Tg/hi349Tg> (AB/TU) ZDB-PUB-100910-14; (astrocyte mislocalised) pou5f3<hi349Tg/hi349Tg> (AB/TU) ZDB-PUB-100910-14
- ppp1r12a (protein phosphatase 1, regulatory subunit 12A): (defasciculated) ppp1r12a<hi2653Tg/hi2653Tg> (AB/TU) ZDB-PUB-100910-14; (morphology) ppp1r12a<hi2653Tg/hi2653Tg> (AB/TU) ZDB-PUB-100910-14; (astrocyte mislocalised) ppp1r12a<hi2653Tg/hi2653Tg> (AB/TU) ZDB-PUB-100910-14; 1 more
- prokr1b (prokineticin receptor 1b): (neuron structure) zf103Tg + MO1-prokr1b ZDB-PUB-200508-5
- sfpq (splicing factor proline/glutamine-rich): (morphology) sfpq<hi1779Tg/hi1779Tg> (AB/TU) ZDB-PUB-100910-14; (decreased size) sfpq<hi1779Tg/hi1779Tg> (AB/TU) ZDB-PUB-100910-14; (astrocyte mislocalised) sfpq<hi1779Tg/hi1779Tg> (AB/TU) ZDB-PUB-100910-14
- slbp (stem-loop histone mRNA binding protein): (axon mislocalised) slbp<ty77e/ty77e> ZDB-PUB-190130-16; (decreased size) WT + MO1-slbp ZDB-PUB-190130-16; (morphology) WT + MO1-slbp ZDB-PUB-190130-16; 7 more
- smo (smoothened, frizzled class receptor): (physical object quality) smo<b641/b641> (AB) ZDB-PUB-010927-3; (morphology) smo<hi229Tg/hi229Tg> (AB/TU) ZDB-PUB-100910-14; (absent) smo<hi229Tg> ZDB-PUB-010814-7; 2 more
- tsc2 (TSC complex subunit 2): (increased size) tsc2<vu242/+>; jh1Tg ZDB-PUB-200115-3; (decreased size) tsc2<vu242/vu242> ZDB-PUB-200115-3; (decreased distribution) tsc2<vu242/vu242> ZDB-PUB-200115-3; 7 more
- utp11 (UTP11 small subunit processome component): (decreased size) utp11<hi2937Tg/hi2937Tg> (AB/TU) ZDB-PUB-100910-14; (has fewer parts of type astrocyte) utp11<hi2937Tg/hi2937Tg> (AB/TU) ZDB-PUB-100910-14; (astrocyte mislocalised) utp11<hi2937Tg/hi2937Tg> (AB/TU) ZDB-PUB-100910-14; 1 more
- vwc2 (von Willebrand factor C domain containing 2): (central nervous system projection neuron axonogenesis decreased occurrence) WT + MO1-vwc2 ZDB-PUB-170428-4
- wnt5b (wingless-type MMTV integration site family, member 5b): (commissural neuron axon guidance disrupted) wnt5b<hi1780bTg/hi1780bTg> (AB/TU) ZDB-PUB-100910-14; (astrocyte mislocalised) wnt5b<hi1780bTg/hi1780bTg> (AB/TU) ZDB-PUB-100910-14; (morphology) wnt5b<hi1780bTg/hi1780bTg> (AB/TU) ZDB-PUB-100910-14; 1 more
- wnt8b (wingless-type MMTV integration site family, member 8b): (has fewer parts of type anterior commissure axon) WT + MO2-wnt8b ZDB-PUB-130312-5; (commissural neuron axon guidance decreased process quality) WT + MO2-wnt8b ZDB-PUB-130312-5; (medial region has fewer parts of type glial cell (sensu Vertebrata)) WT + MO2-wnt8b ZDB-PUB-130312-5

Identifier: ZFA:0001108
Synonyms: commissura anterior; commissura rostral; rostral commissure
Parent terms: is a telencephalic white matter
